GO term: alpha-N-acetylneuraminate alpha-2,8-sialyltransferase activity
Species: Macaca mulatta
Database: Gene Ontology annotations
Description: Catalysis of the reaction: CMP-N-acetylneuraminate + alpha-N-acetylneuraminyl-(2->3)-beta-D-galactosyl-R = CMP + alpha-N-acetylneuraminyl-(2->8)-alpha-N-acetylneuraminyl-(2->3)-beta-D-galactosyl-R.
Identifier: GO:0003828
Synonyms: alpha-N-acetylneuraminide alpha-2,8-sialyltransferase activity
Parent terms: is a sialyltransferase activity
Aspect: molecular function
Evidence codes: IBA biological aspect of ancestor; IEA electronic annotation

Genes annotated directly (2):
- A0A5F8A7H3: enables, IBA
- ST8SIA5 (ST8 alpha-N-acetyl-neuraminide alpha-2,8-sialyltransferase 5): enables, IEA; IBA

Genes annotated directly: enables, IBA; IEA (4):
- ST8SIA3 (ST8 alpha-N-acetyl-neuraminide alpha-2,8-sialyltransferase 3)
- ST8SIA2 (ST8 alpha-N-acetyl-neuraminide alpha-2,8-sialyltransferase 2)
- ST8SIA4 (ST8 alpha-N-acetyl-neuraminide alpha-2,8-sialyltransferase 4)
- ST8SIA1 (ST8 alpha-N-acetyl-neuraminide alpha-2,8-sialyltransferase 1)
